regulation of Purkinje myocyte action potential
Rattus norvegicus, Gene Ontology annotations

Any process that modulates the frequency, rate or extent of action potential creation, propagation or termination in a Purkinje myocyte. This typically occurs via modulation of the activity or expression of voltage-gated ion channels.

Identifier: GO:0098906
Parent terms: is a regulation of cell communication; is a regulation of cardiac muscle cell action potential
Regulates: regulates Purkinje myocyte action potential
Aspect: biological process
Evidence codes: IEA electronic annotation; ISO sequence orthology

Genes annotated directly (1):
- Gja5 (gap junction protein, alpha 5): involved in, IEA; ISO
